Organism: Homo sapiens
Source: Harmonizome dataset ENCODE Transcription Factor Binding Site Profiles (part 2 of 2)
Set type: transcription factor binding site profile
Association: gene-transcription factor binding site profile associations by binding of transcription factor near transcription start site of gene in cell line
Measurement: transcription factor DNA-binding by ChIP-seq

Genes, continued:
MEX3B, MFAP3L, MFF, MFSD6L, MFSD8, MGA, MGARP, MGAT5B, MGC12916, MGC16025, MGC16275, MGRN1, MICAL2, MICAL3, MICALL1, MIDN, MIEN1, MIER3, MIF, MIF4GD, MINAR1, MINDY1, MINPP1, MIPEP, MIPOL1,
MIR1-1HG, MIR100HG, MIR101-1, MIR1180, MIR1181, MIR122, MIR1224, MIR1225, MIR1226, MIR1237, MIR1238, MIR124-2, MIR124-3, MIR1243, MIR1247, MIR1252, MIR125B1, MIR126, MIR1260B, MIR129-1, MIR1306, MIR130A, MIR1322, MIR138-1, MIR141,
MIR142, MIR143, MIR145, MIR148A, MIR148B, MIR152, MIR153-1, MIR155HG, MIR17, MIR17HG, MIR181C, MIR184, MIR18A, MIR1908, MIR191, MIR1915, MIR1915HG, MIR193A, MIR197, MIR19A, MIR200C, MIR202, MIR20A, MIR22, MIR2277,
MIR24-1, MIR26A1, MIR2861, MIR29A, MIR3074, MIR3124, MIR3128, MIR3130-1, MIR3130-2, MIR3131, MIR3155A, MIR3155B, MIR3158-1, MIR3158-2, MIR3167, MIR3185, MIR3189, MIR3190, MIR3191, MIR3197, MIR3198-2, MIR31HG, MIR320B1, MIR33B, MIR34B,
MIR34C, MIR3529, MIR3591, MIR3613, MIR3614, MIR3615, MIR3618, MIR3648-1, MIR3654, MIR365A, MIR3661, MIR3663, MIR3665, MIR3678, MIR3684, MIR3687-1, MIR369, MIR375, MIR3907, MIR3909, MIR3913-1, MIR3913-2, MIR3925, MIR3939, MIR3940,
MIR3960, MIR409, MIR410, MIR412, MIR425, MIR4253, MIR4274, MIR4291, MIR4319, MIR4322, MIR4323, MIR4420, MIR4436A, MIR4439, MIR4440, MIR4443, MIR4472-2, MIR4483, MIR4488, MIR449A, MIR449B, MIR449C, MIR4500HG, MIR4505, MIR4513,
MIR4514, MIR4519, MIR4531, MIR4536-1, MIR455, MIR4641, MIR4647, MIR4652, MIR4664, MIR4672, MIR4677, MIR4678, MIR4683, MIR4686, MIR4687, MIR4690, MIR4695, MIR4697, MIR4709, MIR4712, MIR4724, MIR4738, MIR4739, MIR4740, MIR4743,
MIR4757, MIR4761, MIR4782, MIR4784, MIR4787, MIR4801, MIR484, MIR541, MIR548A2, MIR548W, MIR564, MIR567, MIR577, MIR578, MIR589, MIR601, MIR602, MIR614, MIR615, MIR630, MIR638, MIR646HG, MIR663A, MIR663B, MIR675,
MIR7-2, MIR708, MIR759, MIR762, MIR769, MIR770, MIR9-1, MIR92B, MIR937, MIRLET7I, MIS18BP1, MISO1, MITD1, MIX23, MIXL1, MKNK1, MKNK2, MKS1, MLEC, MLF2, MLH1, MLLT1, MLLT11, MLNR, MMAA,
MMP10, MMP11, MMP14, MMP16, MMP17, MND1, MNMIP1, MOAP1, MOB1B, MOB3A, MOB3B, MOBP, MOGS, MON1A, MORC2-AS1, MORC4, MORF4L1, MORF4L2, MORN3, MORN5, MOSPD3, MPC1, MPG, MPLKIP, MPND,
MPPED2, MPV17, MPV17L2, MPZL1, MRAS, MREG, MRGPRF, MRGPRG, MRGPRG-AS1, MRGPRX4, MRM1, MROH8, MRPL11, MRPL16, MRPL17, MRPL23, MRPL30, MRPL34, MRPL38, MRPL39, MRPL4, MRPL40, MRPL41, MRPL42, MRPL42P5,
MRPL46, MRPL54, MRPL58, MRPS11, MRPS12, MRPS2, MRPS30, MRPS33, MRPS34, MRPS6, MRPS7, MS4A15, MS4A6E, MS4A8, MSANTD3, MSC, MSI1, MSL3, MSN, MSRB1, MT1DP, MT1IP, MTARC1, MTCL1, MTDH,
MTERF1, MTF1, MTF2, MTFP1, MTFR1, MTFR1L, MTHFD1L, MTHFD2, MTHFS, MTMR3, MTMR4, MTMR6, MTMR9, MTNAP1, MTNR1A, MTOR, MTRES1, MTX1, MUC1, MUCL1, MUCL3, MUS81, MVB12A, MVB12B, MVP,
MX2, MXI1, MYBL1, MYC, MYCBP2, MYCL, MYCN, MYCNOS, MYEOV, MYH10, MYH16, MYH7, MYH7B, MYL12A, MYL6, MYL6B, MYL9, MYLIP, MYLK4, MYMK, MYO15B, MYO18A, MYO19, MYO1D, MYO1F,
MYO1H, MYO3A, MYO5B, MYO7A, MYOCD, MYOD1, MYOF, MYOG, MYOM3, MYORG, MYRF, MZT2A, MZT2B, N4BP2, N4BP2L2, N4BP3, NAA20, NAA38, NAA50, NAAA, NABP2, NADK, NADK2, NAE1, NAGS,
NALF1, NANOS1, NANOS2, NAP1L1, NAPA, NAXD, NBN, NBPF10, NBPF7P, NBPF9, NBR1, NCALD, NCAM2, NCAPG2, NCBP2, NCBP3, NCCRP1, NCEH1, NCKAP1, NCKIPSD, NCOA2, NCOA3, NCOA4, NCOR2, NCR2,
NCS1, NDE1, NDNF, NDRG4, NDST3, NDUFA6, NDUFA8, NDUFAB1, NDUFAF3, NDUFAF4, NDUFAF6, NDUFB10, NDUFB11, NDUFB3, NDUFB6, NDUFB7, NDUFB9, NDUFS2, NDUFV1, NECAB2, NECAP2, NECTIN1, NECTIN2, NECTIN4, NEDD4L,
NEFH, NEFL, NEFM, NEK1, NEK5, NEK7, NEK8, NELFA, NEMF, NEO1, NES, NETO2, NEU2, NEURL1B, NEURL2, NEURL3, NEUROG1, NEUROG2, NEXMIF, NFASC, NFATC2, NFATC4, NFE2L2, NFIB, NFKB2,
NFKBIA, NFKBIL1, NFS1, NFU1, NGDN, NGFR, NHEJ1, NHERF1, NHLRC1, NHS, NHSL1-AS1, NHSL2, NHSL3, NIBAN1, NIBAN2, NIFK, NIP7, NIPAL1, NIPAL3, NIPBL, NIPSNAP2, NIT1, NKAIN2, NKAIN3, NKD2,
NKTR, NKX1-2, NKX2-1, NKX2-5, NKX2-6, NLE1, NLGN1, NLRP8, NLRX1, NMB, NME1, NME1-NME2, NME2, NME3, NME4, NME9, NMNAT1, NMRAL1, NMT2, NMUR1, NOA1, NOB1, NOC3L, NOG, NOL11,
NOL3, NOL4, NOL4L, NOL7, NOL9, NOM1, NOMO1, NOP10, NOP14, NOP53, NOTUM, NOXA1, NPAP1, NPAS2, NPAT, NPBWR1, NPC1, NPC2, NPDC1, NPFF, NPHS1, NPPA-AS1, NPPB, NPPC, NPR1,
NPR2, NPR3, NPTX1, NPTX2, NPTXR, NPY1R, NPY2R, NPY4R, NPY6RP, NQO2, NR0B1, NR2C1, NR2C2AP, NR2F1, NR2F2, NR4A1, NR5A1, NR6A1, NRARP, NRF1, NRG2, NRGN, NRK, NRN1, NRN1L,
NRP1, NRTN, NRXN2, NSA2, NSFL1C, NSG1, NSG2, NSMCE4A, NSUN4, NT5C, NT5C1A, NT5DC1, NT5DC2, NTAN1, NTAQ1, NTHL1, NTMT1, NTRK1, NTRK2, NTRK3, NTS, NTSR1, NUDT15, NUDT16L1, NUDT17,
NUDT19, NUDT3, NUDT8, NUGGC, NUP205, NUS1, NUSAP1, NWD2, NXN, NXPH1, NXPH3, NXT1, NYAP1, OAT, OAZ1, OC90, OCA2, OCRL, ODAD1, ODAD3, ODAD4, ODR4, OGFRL1, OIP5, OLFML2A,
OLFML3, OLIG2, OMA1, OMP, OPN5, OPRM1, OPTN, OR1E2, OR2A14, OR2A2, OR2B11, OR2C3, OR2L13, OR4S1, OR51I2, OR51Q1, OR7E91P, OR8B8, ORAI1, ORAI3, ORC1, ORC2, ORC4, ORC6, OS9,
OSBPL3, OSBPL6, OSBPL7, OSGEPL1, OSGIN1, OSTC, OTOF, OTOP2, OTOR, OTUD3, OTUD4, OVCA2, OXGR1, OXLD1, OXR1, OXT, OXTR, P2RX4, P2RY1, P2RY11, P2RY13, P2RY2, P3H1, P3H2, P3H4,
P4HA1, P4HA3, P4HTM, PABPC1L, PABPC4, PACS1, PADI6, PAFAH1B2, PAFAH2, PAG1, PAGR1, PAIP1, PAIP2, PAK1, PAK6, PALD1, PALM2AKAP2, PALM3, PAN2, PANK2, PAQR4, PARK7, PARL, PARM1, PARP1,
PARP14, PARP16, PARP3, PARP6, PARVA, PATZ1, PAWR, PAX2, PAX5, PAX9, PAXBP1, PBLD, PCBD2, PCBP2, PCCB, PCDH1, PCDH12, PCDH15, PCDH17, PCDH18, PCDH7, PCDH8, PCDHA1, PCDHA10, PCDHA11,
PCDHA12, PCDHA13, PCDHA2, PCDHA4, PCDHA6, PCDHA7, PCDHA8, PCDHA9, PCDHAC1, PCDHB10, PCDHB11, PCDHB12, PCDHB13, PCDHB14, PCDHB15, PCDHB16, PCDHB17P, PCDHB18P, PCDHB2, PCDHB3, PCDHB4, PCDHB5, PCDHB6, PCDHB7, PCDHB8,
PCDHB9, PCDHGA1, PCDHGA10, PCDHGA11, PCDHGA12, PCDHGA2, PCDHGA3, PCDHGA4, PCDHGA6, PCDHGA9, PCDHGB1, PCDHGB2, PCDHGB3, PCDHGB4, PCDHGB5, PCDHGB6, PCDHGB7, PCDHGC3, PCGEM1, PCGF1, PCGF5, PCIF1, PCNA, PCNP, PCNX1,
PCOLCE, PCOLCE2, PCOTH, PCP4, PCSK5, PCSK7, PCTP, PDCD1, PDCL2, PDE11A, PDE3A, PDE3B, PDE4A, PDE5A, PDE6B, PDE9A, PDGFA, PDGFC, PDGFD, PDGFRA, PDGFRL, PDK2, PDLIM1, PDLIM7, PDRG1,
PDS5A, PDS5B, PDSS2, PDZD7, PDZD9, PDZRN3, PEAK1, PEAR1, PEDS1, PEDS1-UBE2V1, PEG10, PELI3, PELO, PENK, PER2, PES1, PEX1, PEX10, PEX26, PEX5, PEX7, PFDN2, PFDN4, PFKFB4, PFKL,
PGAM1, PGAP4, PGBD2, PGCKA1, PGLS, PGLYRP1, PGLYRP4, PGPEP1, PHACTR3, PHACTR4, PHAX, PHC1, PHF7, PHKA2, PHKG1, PHLDA1, PHLDA2, PHLDB1, PHLDB3, PHLPP1, PHTF2, PHYHIP, PHYHIPL, PIERCE1, PIEZO1,
PIGC, PIGH, PIGN, PIGO, PIGV, PIGW, PIGZ, PIK3AP1, PIK3CA, PIK3IP1, PIK3R2, PIK3R5, PILRA, PIM1, PIM2, PIN1, PINK1, PINX1, PIP5K1C, PIPOX, PIR, PITPNC1, PITPNM1, PIWIL4, PJA2,
PKDREJ, PKHD1, PKIG, PKN1, PKN2, PKN3, PKNOX2, PKP4, PLA2G4D, PLA2G7, PLAAT5, PLAGL2, PLAUR, PLBD2, PLCB1, PLCB2, PLCB3, PLCD3, PLCL1, PLCL2, PLEC, PLEKHA3, PLEKHA5, PLEKHA6, PLEKHA7,
PLEKHA8P1, PLEKHG1, PLEKHG2, PLEKHG4, PLEKHH3, PLEKHJ1, PLEKHO2, PLGRKT, PLK1, PLK2, PLK3, PLOD2, PLOD3, PLPP3, PLPP6, PLPPR5, PLRG1, PLSCR3, PLXDC1, PLXNA2, PLXNA4, PLXNB3, PLXNC1, PMPCB, PNISR,
PNMT, PNOC, PNPLA3, PNPLA4, PNPLA5, PNPLA7, POC1B, POC1B-GALNT4, PODNL1, POFUT1, POGK, POGLUT2, POLG2, POLI, POLM, POLQ, POLR1F, POLR1G, POLR2B, POLR2C, POLR2D, POLR2H, POLR2J, POLR2J2, POLR2J3,
POLR2J4, POLR3A, POLR3B, POLR3E, POLR3G, POLR3H, POM121L2, POMK, POMT2, PON3, POP7, POU2AF3, POU2F1, POU2F2, POU2F3, POU4F1, POU5F2, POU6F1, PPA2, PPARD, PPARGC1B, PPDPF, PPFIBP2, PPIA, PPIB,
PPIF, PPIL1, PPIL4, PPIL6, PPL, PPM1D, PPM1F, PPM1G, PPM1H, PPM1J, PPM1N, PPOX, PPP1CA, PPP1CB, PPP1R14A, PPP1R16B, PPP1R37, PPP1R3B, PPP1R3C, PPP1R3E, PPP1R42, PPP1R9A, PPP1R9B, PPP2CA, PPP2CB,
PPP2R2A, PPP2R5A, PPP3R1, PPP4R2, PPP5C, PPP6C, PPP6R2, PPRC1, PPY, PPY2P, PRAC2, PRAF2, PRAME, PRDM1, PRDM13, PRDM16, PRDM4, PRDM5, PRDM8, PRDM9, PRDX5, PREB, PREP, PRICKLE1, PRICKLE2,
PRICKLE3, PRICKLE4, PRIM2, PRIMA1, PRKAA1, PRKAB1, PRKAB2, PRKAG1, PRKCB, PRKCD, PRKCE, PRKCG, PRKCH, PRKCQ, PRKCSH, PRKCZ, PRKD2, PRKY, PRLHR, PRLR, PRMT1, PRMT2IP, PRMT3, PRMT5, PRND,
PRNT, PROB1, PROKR1, PRPF18, PRPF38A, PRPF4, PRPF40A, PRPF40B, PRPF6, PRPH, PRR14, PRR14L, PRR16, PRR18, PRR23B, PRR5, PRRC2C, PRRX1, PRSS12, PRSS21, PRSS23, PRSS27, PRSS30P, PRSS33, PRSS35,
PRSS38, PRSS41, PRSS46P, PRSS48, PRSS50, PRSS56, PRTFDC1, PRUNE1, PRXL2C, PSCA, PSD3, PSD4, PSENEN, PSG2, PSG9, PSMA1, PSMA7, PSMB4, PSMB7, PSMC3IP, PSMC4, PSMC5, PSMD1, PSMD11, PSMD13,
PSMD14, PSMD3, PSMD6, PSMD9, PSMF1, PSMG2, PSORS1C2, PSTK, PSTPIP2, PTBP3, PTCHD3, PTDSS2, PTF1A, PTGDS, PTGER1, PTGR1, PTGS2, PTH2, PTH2R, PTK2, PTK6, PTMA, PTMS, PTP4A2, PTPN11,
PTPN14, PTPN18, PTPN5, PTPN6, PTPN9, PTPRA, PTPRCAP, PTPRD, PTPRE, PTPRF, PTPRJ, PTPRK, PTPRM, PTPRS, PTPRT, PTPRU, PUM2, PUS1, PUS7L, PVRIG, PWWP2B, PXDC1, PXDN, PXDNL, PXN,
PXT1, PXYLP1, PYGB, PYGO2, PYM1, PYROXD1, PYY, PYY2, QDPR, QPCT, QPCTL, QRFP, QRICH1, QSER1, QTMAN, QTRT1, R3HCC1, R3HDM1, R3HDM4, RAB11A, RAB12, RAB13, RAB14, RAB1A, RAB1B,
RAB27A, RAB2B, RAB32, RAB33B, RAB34, RAB3A, RAB3IP, RAB43, RAB5IF, RAB6A, RAB8A, RAB9A, RABAC1, RABEP2, RABGGTA, RABL6, RAC3, RAD51D, RAD51L3-RFFL, RAD52, RAD54L, RADIL, RAI1, RAI2, RALB,
RALGAPA1, RALGAPB, RALGDS, RALGPS2, RALYL, RAMP1, RAN, RANBP1, RAP2C, RAPGEF3, RAPGEFL1, RARS1, RASAL1, RASAL2, RASAL3, RASD1, RASEF, RASGEF1A, RASGEF1B, RASGEF1C, RASGRP1, RASGRP2, RASIP1, RASL11A, RASSF1,
RASSF10, RASSF5, RASSF8, RAVER2, RAX, RBBP5, RBBP6, RBBP8NL, RBCK1, RBFA, RBFOX1, RBIS, RBM10, RBM15, RBM15B, RBM17, RBM19, RBM22, RBM24, RBM39, RBM45, RBM46, RBM47, RBM48, RBM4B,
RBM8A, RBMS3, RBPJL, RCAN2, RCC2, RCCD1, RCOR1, RCOR2, RCOR3, RCVRN, RDH10, RDH5, RDX, REEP4, REEP5, RELCH, RELL2, RELN, RELT, REPS1, RERG, RET, RETREG2, RETREG3, REV1,
REX1BD, REXO1, RFC2, RFFL, RFK, RFPL2, RFT1, RGCC, RGL2, RGMA, RGMB, RGPD5, RGPD8, RGS3, RGS4, RGS6, RGS7BP, RGS9, RHBDD2, RHBDL3, RHCG, RHEB, RHOC, RHOF, RHOG,
RHOQ, RHOT1, RHOT2, RHOV, RICTOR, RIF1, RIGI, RILP, RILPL1, RIMS1, RIMS2, RIMS3, RIN1, RIN2, RINL, RINT1, RIOK1, RIPOR2, RIPOR3, RMC1, RMDN1, RMRP, RNASE1, RND2, RND3,
RNF126, RNF135, RNF139, RNF141, RNF144A, RNF146, RNF150, RNF152, RNF207, RNF214, RNF215, RNF216, RNF216P1, RNF224, RNF39, RNF43, RNF44, RNF7, RNLS, RNU11, RNU4ATAC, RNU5D-1, RNU5E-1, ROBO2, ROBO3,
ROM1, ROMO1, ROR1, ROR2, RP9, RP9P, RPAP3, RPGR, RPIA, RPL10, RPL10A, RPL10L, RPL11, RPL18A, RPL23A, RPL24, RPL26, RPL26L1, RPL27, RPL32, RPL32P3, RPL36, RPL36A, RPL36A-HNRNPH2, RPL38,
RPL39L, RPL3L, RPL41, RPL5, RPL7, RPLP0, RPN2, RPP14, RPP25, RPP25L, RPP30, RPP40, RPRM, RPRML, RPS14, RPS15, RPS17, RPS19, RPS19BP1, RPS20, RPS26, RPS29, RPS3A, RPS4X, RPS6KA1,
RPSA, RPUSD2, RRAD, RRAGA, RRAGB, RRBP1, RRH, RRM2, RRP1, RRP9, RRS1, RSAD1, RSBN1L, RSF1, RSKR, RSPH3, RSPH6A, RSPO2, RSRP1, RTCB, RTL4, RTL8A, RTL9, RTN2, RTN4,
RTN4R, RTN4RL1, RTN4RL2, RTP3, RUBCN, RUFY2, RUFY4, RUNDC1, RUNX1T1, RUSC1-AS1, RUSC2, RUVBL2, RWDD3, RXFP3, RXRA, RYR2, RYR3, S100A1, S100A14, S1PR3, SAA3P, SAAL1, SACK1D, SACK1H, SAE1,
SAMD1, SAMD10, SAMD15, SAMD4B, SAMD5, SAP25, SAR1B, SARAF, SARS2, SAT1, SATB2, SATL1, SAXO4, SAXO5, SAXO6, SBDS, SBDSP1, SBF1, SBK2, SBSPON, SCAF11, SCAF8, SCAI, SCAMP1, SCAND1,
SCAP, SCARA5, SCARF2, SCARNA11, SCARNA16, SCARNA2, SCARNA20, SCGB1C1, SCGB2A1, SCGB2A2, SCN2A, SCN3A, SCN3B, SCN5A, SCN8A, SCNN1A, SCNN1G, SCO1, SCO2, SCRIB, SCRN2, SDC1, SDC2, SDF2L1, SDF4,
SDHA, SDHAF1, SDHAF2, SDHAP3, SDHC, SDHD, SDK1, SDK2, SEBOX, SEC13, SEC14L1, SEC22C, SEC24B, SEC24B-AS1, SEC31B, SEC61A2, SEC62, SECISBP2, SECISBP2L, SEL1L3, SELENOM, SELENON, SELENOV, SELL, SEMA3G,
SEMA4C, SEMA5A, SEMA5B, SEMA6A, SEMA6B, SENP3, SENP3-EIF4A1, SEPHS2, SEPT5-GP1BB, SEPTIN2, SEPTIN4, SEPTIN7, SEPTIN9, SERF2, SERGEF, SERHL2, SERPINA7, SERPINB1, SERPIND1, SERPINE2, SERTAD1, SERTAD3, SETBP1, SETD2, SETDB2,
SEZ6L, SF3A2, SF3A3, SFI1, SFMBT1, SFN, SFPQ, SFR1, SFRP4, SFRP5, SFT2D3, SFTPA2, SFXN2, SFXN3, SGCE, SGCZ, SGF29, SGK1, SGMS1, SGPL1, SGPP1, SH2B1, SH2B3, SH2D3A, SH2D4B,
SH2D5, SH2D6, SH3BGRL3, SH3BP5L, SH3GL1, SH3GL2, SH3GL3, SH3GLB1, SH3GLB2, SH3KBP1, SH3PXD2A, SH3PXD2B, SH3RF1, SH3RF3, SHANK2, SHBG, SHISA6, SHISAL1, SHROOM1, SHROOM3, SIGIRR, SIGLECL1, SIK1, SIK2, SIK3,
SIPA1, SIRT3, SIRT4, SIRT5, SIX5, SKI, SKIC3, SKIL, SLAIN1, SLAIN2, SLC10A2, SLC11A2, SLC12A2, SLC12A5, SLC12A9, SLC13A5, SLC14A1, SLC14A2, SLC16A14, SLC16A2, SLC16A6, SLC16A9, SLC17A5, SLC17A7, SLC18A1,
SLC18B1, SLC19A1, SLC19A2, SLC20A1, SLC22A11, SLC22A17, SLC22A23, SLC22A8, SLC23A3, SLC24A3, SLC25A1, SLC25A10, SLC25A15, SLC25A19, SLC25A22, SLC25A23, SLC25A34, SLC25A37, SLC25A4, SLC25A44, SLC25A45, SLC25A48, SLC25A5, SLC25A5-AS1, SLC25A51,
SLC26A2, SLC26A4, SLC26A5, SLC26A6, SLC27A2, SLC27A4, SLC27A6, SLC28A2, SLC29A3, SLC2A10, SLC2A13, SLC2A4, SLC2A8, SLC30A1, SLC30A4, SLC30A5, SLC31A2, SLC32A1, SLC33A2, SLC34A1, SLC35B1, SLC35B2, SLC35B4, SLC35E4, SLC35F1,
SLC35F3, SLC35F4, SLC35G2, SLC36A1, SLC37A2, SLC37A4, SLC38A10, SLC38A5, SLC39A13, SLC39A14, SLC39A8, SLC43A2, SLC44A1, SLC44A3, SLC46A1, SLC47A2, SLC48A1, SLC49A3, SLC4A2, SLC4A3, SLC4A4, SLC4A8, SLC4A9, SLC52A1, SLC52A3,
SLC5A10, SLC5A3, SLC5A5, SLC60A2, SLC61A1, SLC66A1LP, SLC6A1, SLC6A15, SLC6A17, SLC6A2, SLC6A4, SLC6A6, SLC6A8, SLC6A9, SLC7A6, SLC7A7, SLC9A1, SLC9A3, SLC9A4, SLC9A5, SLC9A7, SLC9A8, SLC9C1, SLC9D1, SLCO3A1,
SLCO4C1, SLCO6A1, SLFN12L, SLFN5, SLFNL1, SLIRP-OT1, SLIT3, SLITRK2, SLITRK5, SMAD2, SMAD7, SMAGP, SMARCC2, SMARCD1, SMCO4, SMCP, SMCR5, SMG7-AS1, SMIM12, SMIM13, SMIM29, SMIM3, SMIM45, SMIM5, SMIM8,
SMNDC1, SMOC1, SMPD2, SMPD4, SMPDL3A, SMPDL3B, SMTN, SMTNL2, SMYD5, SNAI1, SNAI2, SNAI3, SNAPC4, SNAPC5, SNAR-C4, SNAR-E, SNAR-G1, SNAR-G2, SNAR-I, SNCA, SNHG11, SNHG20, SNHG7, SNORA13, SNORA17A,
SNORA17B, SNORA24, SNORA6, SNORA70, SNORA71D, SNORA71E, SNORA74B, SNORA7A, SNORC, SNORD111B, SNORD115-34, SNORD115-35, SNORD115-47, SNORD115-48, SNORD115-7, SNORD115-8, SNORD124, SNORD126, SNORD139, SNORD1C, SNORD36A, SNORD36C, SNORD42B, SNORD4A, SNORD54,
SNORD60, SNORD83A, SNRNP35, SNRPD1, SNRPD2, SNRPE, SNTA1, SNTG1, SNUPN, SNW1, SNX10, SNX13, SNX15, SNX16, SNX17, SNX18, SNX19, SNX22, SNX25, SNX29P1, SNX3, SNX31, SNX33, SNX7, SOCS1,
SOCS2, SOCS3, SOD2, SOD3, SOFU1, SOHLH1, SORCS1, SORCS2, SORCS3, SORL1, SORT1, SOS1, SOST, SOX10, SOX12, SOX13, SOX15, SOX17, SOX21, SOX3, SOX30, SOX9, SP1, SP5, SP8,
SP9, SPACDR, SPAG1, SPAG17, SPAG4, SPAG8, SPAG9, SPART-AS1, SPATA20, SPATA24, SPATA2L, SPATA31E1, SPATC1L, SPATS2, SPDL1, SPECC1, SPECC1L, SPEF1, SPEF2, SPEG, SPG11, SPHK1, SPIDR, SPIN1, SPINK2,
SPMIP4, SPMIP8, SPNS1, SPO11, SPOCD1, SPOCK1, SPP1, SPR, SPRED1, SPRR1B, SPRY1, SPRY4, SPRYD7, SPSB2, SPSB4, SPTB, SPTLC3, SPTSSB, SQLE, SQOR, SRC, SRCIN1, SRD5A3, SRF, SRGAP1,
SRGAP3, SRM, SRP54, SRP9, SRPK3, SRRM3, SRRM4, SRSF3, SRSF4, SRSF8, SRSF9, SRXN1, SS18L1, SSBP1, SSBP4, SSH2, SSNA1, SSTR5, SSU72, ST3GAL5, ST6GAL1, ST6GALNAC4, ST6GALNAC5, ST8SIA1, ST8SIA5,
ST8SIA6, STAC3, STAG1, STAG2, STAM2, STARD10, STAT6, STAU2, STBD1, STEAP1, STEAP1B, STEAP2, STIM1, STIM2, STIP1, STK10, STK17A, STK3, STK32A, STK32B, STK4, STKLD1, STMP1, STN1, STOML1,
STPG1, STPG2, STRA13, STRA6, STRA8, STRIP2, STT3B, STUM, STX11, STX16, STX16-NPEPL1, STX1B, STX2, STX3, STX8, STXBP3, STXBP4, STYK1, SUDS3, SUFU, SUGCT, SUGT1, SUGT1P3, SULF2, SUMF2,
SUMO2, SUN1, SUN5, SUOX, SURF4, SUSD2, SV2B, SVIL, SVIP, SYBU, SYCE3, SYCP2L, SYMPK, SYN3, SYNE2, SYNGAP1, SYNJ2, SYNM, SYNPO2, SYNRG, SYS1, SYS1-DBNDD2, SYT12, SYT14, SYT17,
SYT6, SYT7, SYT8, TAB1, TACR1, TACSTD2, TADA1, TADA2B, TAF10, TAF12, TAF15, TAF1B, TAF1C, TAF6L, TAF7, TAFA2, TAFA3, TAFA4, TAFA5, TAGLN, TALDO1, TAMM41, TANGO6, TARS3, TAS1R1,
TAS2R38, TASOR2, TATDN1, TBC1D10A, TBC1D10B, TBC1D10C, TBC1D14, TBC1D21, TBC1D24, TBC1D25, TBC1D4, TBC1D8, TBC1D9B, TBL2, TBPL1, TBPL2, TBX1, TBX10, TBX21, TBX3, TBX6, TCAF1, TCAM1P, TCEA2, TCEAL1,
TCERG1, TCERG1L, TCF21, TCF7L1, TCL1A, TCN2, TCP11, TCTN3, TDP1, TDP2, TDRD12, TDRD3, TDRD5, TDRD7, TDRKH, TEAD2, TEC, TECTA, TEDC1, TEDDM1, TEKT4, TELO2, TENM4, TENT5A, TERC,
TESC, TESK1, TEX11, TEX26, TEX261, TEX264, TEX35, TEX55, TFAM, TFAP2A, TFAP2C, TFAP4, TFE3, TFEB, TFG, TFIP11, TFR2, TGFA, TGFB1, TGFB1I1, TGFB3, TGM2, TH, THADA, THAP11,
THAP12, THAP3, THBD, THBS1, THBS3, THEM4, THEM6, THOC5, THRAP3, THRB, THSD1P1, THUMPD1, TIAM1, TICAM2, TIGD1, TIGD2, TIGD4, TIGD5, TIGD6, TIMCC, TIMM22, TIMM44, TIMM8B, TIMP2, TINCR,
TINF2, TIPARP, TIPARP-AS1, TIPE2, TIPRL, TK1, TK2, TLCD1, TLCD3B, TLCD4-RWDD3, TLCD5, TLE1, TLL2, TLN2, TLR1, TLR10, TLR3, TLR5, TLR6, TLX3, TM2D3, TM4SF18, TM4SF20, TM7SF2, TM7SF3,
TMBIM1, TMBIM4, TMBIM6, TMC4, TMC5, TMC7, TMCC2, TMCO4, TMCO6, TMED3, TMED8, TMEFF1, TMEFF2, TMEM102, TMEM105, TMEM106A, TMEM106C, TMEM109, TMEM114, TMEM116, TMEM121, TMEM121B, TMEM127, TMEM132D, TMEM132E,
TMEM132E-DT, TMEM134, TMEM141, TMEM144, TMEM145, TMEM150C, TMEM158, TMEM161A, TMEM167B, TMEM170A, TMEM179B, TMEM18, TMEM184A, TMEM185B, TMEM192, TMEM200B, TMEM200C, TMEM201, TMEM213, TMEM215, TMEM216, TMEM221, TMEM229B, TMEM230, TMEM238,
TMEM239, TMEM250, TMEM255A, TMEM260, TMEM263, TMEM266, TMEM267, TMEM272, TMEM31, TMEM39B, TMEM41A, TMEM42, TMEM44, TMEM50B, TMEM51, TMEM51-AS1, TMEM60, TMEM64, TMEM65, TMEM74B, TMEM80, TMEM82, TMEM92, TMEM95, TMOD1,
TMOD4, TMPO, TMPRSS12, TMPRSS9, TMSB15A, TMSB15B, TMT1B, TMTC2, TMTC4, TMX4, TNFAIP2, TNFAIP3, TNFAIP8, TNFAIP8L2-SCNM1, TNFRSF10D, TNFRSF11A, TNFRSF12A, TNFRSF13C, TNFRSF14, TNFRSF18, TNFRSF21, TNFRSF25, TNFRSF9, TNFSF12, TNFSF12-TNFSF13,
TNFSF13B, TNIP2, TNNI2, TNNT2, TNNT3, TNR, TNS1, TNS2, TNS3, TOMM20L, TOMM22, TOMM40L, TOMM6, TOMM7, TONSL, TOP1P1, TOR2A, TOX, TOX3, TOX4, TP53, TP53BP1, TP53BP2, TP53I11, TP53I13,
TP53I3, TPBG, TPD52, TPD52L1, TPD52L2, TPGS1, TPGS2, TPH2, TPI1, TPMT, TPPP3, TPR, TPST1, TPT1, TPTE2P1, TPTE2P6, TPX2, TRABD2A, TRADD, TRAF4, TRAF6, TRAM1, TRAM1L1, TRAM2, TRAPPC10,
TRAPPC14, TRAPPC2L, TRAPPC3, TRAPPC5, TRAPPC6A, TRAPPC8, TREH, TREML4, TREX1, TRIB1, TRIB2, TRIL, TRIM13, TRIM14, TRIM17, TRIM45, TRIM46, TRIM47, TRIM5, TRIM58, TRIM65, TRIM8, TRIM9, TRIO, TRIOBP,
TRIP10, TRIR, TRMO, TRMT112, TRMT2A, TRNAU1AP, TRO, TRPC2, TRPC3, TRPC4, TRPC4AP, TRPC5, TRPC7, TRPV2, TRRAP, TSACC, TSC2, TSC22D2, TSC22D3, TSC22D4, TSEN34, TSEN54, TSFM, TSHR, TSKS,
TSLIG3C, TSLP, TSPAN12, TSPAN14, TSPAN15, TSPAN2, TSPAN6, TSPOAP1, TSSC4, TSSK3, TTC13, TTC19, TTC21B, TTC22, TTC31, TTC33, TTC39A, TTC39B, TTC5, TTC7B, TTC9B, TTLL11, TTLL12, TTLL3, TTLL4,
TTYH1, TTYH2, TUBA1B, TUBB2A, TUBB4B, TUBG1, TUBGCP2, TUBGCP4, TUBGCP6, TUFM, TWF1, TWF2, TWIST2, TWSG1, TXNDC9, TXNRD1, TXNRD2, TYRO3, TYSND1, TYW1, TYW1B, TYW3, TYW5, U2AF1, U2AF1L4,
U2AF2, UBA6, UBAC1, UBAC2, UBAC2-AS1, UBALD1, UBC, UBE2A, UBE2E3, UBE2G1, UBE2G2, UBE2L6, UBE2O, UBE2Q1, UBE2Q2P1, UBE2T, UBE2Z, UBE3A, UBE3D, UBE4B, UBFD1, UBIAD1, UBP1, UBQLN4, UBR2,
UBR7, UBTD2, UBTF, UBXN2B, UBXN4, UCHL3, UCK2, UCKL1, UCN3, UGP2, UGT1A5, UGT2B15, UIMC1, ULBP3, ULK2, ULK3, UMODL1-AS1, UNC13D, UNC45A, UNC50, UNC5B, UNC5CL, UNK, UNKL, UPK2,
UPK3A, UQCC2, UQCC4, UQCR11, UQCRB, UQCRC1, UQCRH, UQCRQ, USB1, USF2, USH1G, USO1, USP12, USP14, USP15, USP2, USP22, USP27X, USP4, USP42, USP43, USP47, USP53, UST, UTP14C,
UTP23, UTP25, UTP3, UTP6, VASP, VAV1, VAV2, VAV3, VCF1, VCF2, VCL, VCP, VDR, VEGFA, VEGFD, VIP, VIPAS39, VIRMA, VIT, VKORC1, VMA22, VMO1, VN1R2, VNN1, VNN3P,
VPS13C, VPS13D, VPS18, VPS25, VPS35, VPS35L, VPS36, VPS37D, VPS41, VPS4A, VPS50, VPS8, VSIG10L, VSIR, VSTM2B, VSTM2L, VSX1, VTA1, VTRNA1-2, VTRNA2-1, VWA2, VWA5B2, VWCE, WAPL, WARS1,
WASF1, WASH2P, WBP2, WBP4, WDFY3, WDFY3-AS2, WDR18, WDR19, WDR25, WDR38, WDR41, WDR70, WDR73, WDR82, WDR88, WDR89, WDR90, WDR97, WFDC10A, WFDC2, WFDC6, WFDC9, WHRN, WIF1, WIPF1,
WIPF2, WIPF3, WNK1, WNT1, WNT10B, WNT11, WNT2B, WNT3A, WNT4, WNT7A, WNT7B, WNT8A, WNT9A, WRNIP1, WSCD1, WSCD2, WT1, WT1-AS, WWC1, WWC2, WWC2-AS2, WWOX, XAF1, XCR1, XDH,
XKR4, XKR6, XKR8, XKR9, XRCC5, XTBD1, XXYLT1, XYLB, YAF2, YARS2, YBX2, YBX3P1, YDJC, YJEFN3, YJU2, YKT6, YLPM1, YME1L1, YOD1, YPEL5, YTHDC2, YTHDF1, YTHDF2, YWHAG, YY1,
ZAR1L, ZBBX, ZBED3, ZBTB11, ZBTB17, ZBTB33, ZBTB34, ZBTB39, ZBTB42, ZBTB44, ZBTB45, ZBTB47, ZBTB7B, ZC3H10, ZC3H12C, ZC3H7A, ZC3H7B, ZC4H2, ZCCHC18, ZCCHC4, ZCCHC9, ZDHHC1, ZDHHC13, ZDHHC18, ZDHHC22,
ZDHHC8BP, ZEB1, ZEB1-AS1, ZFAND4, ZFP36L1, ZFP36L2, ZFP42, ZFP62, ZFP64, ZFP91, ZFP91-CNTF, ZFTA, ZFTRAF1, ZFX, ZFY, ZFYVE9, ZGPAT, ZGRF1, ZHX2, ZMIZ1, ZMYM2, ZMYM3, ZMYND10, ZNF114, ZNF142,
ZNF180, ZNF185, ZNF20, ZNF202, ZNF205, ZNF212, ZNF219, ZNF221, ZNF236, ZNF25, ZNF250, ZNF251, ZNF256, ZNF266, ZNF268, ZNF274, ZNF280B, ZNF280C, ZNF281, ZNF282, ZNF3, ZNF319, ZNF34, ZNF341, ZNF346,
ZNF354A, ZNF366, ZNF383, ZNF385A, ZNF385D, ZNF398, ZNF416, ZNF417, ZNF425, ZNF436, ZNF436-AS1, ZNF440, ZNF442, ZNF449, ZNF469, ZNF491, ZNF502, ZNF503, ZNF503-AS1, ZNF503-AS2, ZNF511, ZNF521, ZNF525, ZNF544, ZNF548,
ZNF551, ZNF552, ZNF554, ZNF559, ZNF559-ZNF177, ZNF568, ZNF576, ZNF580, ZNF582, ZNF592, ZNF593, ZNF594, ZNF600, ZNF607, ZNF611, ZNF616, ZNF618, ZNF638, ZNF639, ZNF664, ZNF664-RFLNA, ZNF674, ZNF684, ZNF692, ZNF697,
ZNF7, ZNF700, ZNF702P, ZNF703, ZNF704, ZNF706, ZNF746, ZNF747, ZNF75D, ZNF761, ZNF763, ZNF765, ZNF767P, ZNF772, ZNF775, ZNF777, ZNF778, ZNF783, ZNF786, ZNF788P, ZNF804B, ZNF808, ZNF813, ZNF814, ZNF821,
ZNF829, ZNF83, ZNF833P, ZNF843, ZNF878, ZNHIT1, ZNHIT2, ZNHIT6, ZNRD2, ZNRF1, ZNRF2, ZPBP, ZRANB2, ZRANB3, ZSCAN10, ZSCAN12, ZSCAN2, ZSCAN20, ZSCAN25, ZSCAN29, ZSCAN5B, ZSWIM7, ZW10, ZXDB, ZXDC,
ZYX, ZZZ3

Gene list: CTCF_H1-hESC_hg19_2
